# TG(18:2(9Z,12Z)/22:1(13Z)/20:5(5Z,8Z,11Z,14Z,17Z))

Organism: Homo sapiens
Source: Harmonizome dataset HMDB Metabolites of Enzymes
Set type: metabolite
Association: protein-metabolite associations by manual literature curation
Measurement: association by literature curation

Genes (34):
PNLIPRP2, APOA5, APOB, CEL, LIPF, CPT2, APOA4, SLC27A1, DGAT2, APOC3, PNLIPRP1, MTTP, CD36, P4HB, DGAT1, LIPA, MOGAT1, CPT1A, MOGAT3, PNPLA4, PLB1, LIPE, MGLL, APOE, LIPC,
CETP, PNLIP, LIPG, CPT1B, PNPLA3, LPL, MOGAT2, CES1, APOA1

Link: http://www.hmdb.ca/metabolites/HMDB52602
